Organism: Homo sapiens
Source: Rat Genome Database disease ontology annotations
Evidence codes: IAGP association of genotype and phenotype

Genes annotated directly (1):
- NADSYN1 (NAD synthetase 1): IAGP from ClinVar; IAGP from OMIM; IAGP from ClinVar PMID:12547821; 2 more

Disease: Vertebral, Cardiac, Renal, and Limb Defects Syndrome 3
Identifier: DOID:9008333
Synonyms: congenital NAD deficiency disorder 3; NADSYN1-RELATED CONDITION; VCRL3
Parent terms: is a Vertebral, Cardiac, Renal, and Limb Defects Syndromes
